# SHOGAOL

Organism: Homo sapiens
Source: Probes & Drugs

Targets (14):
- ALOX5 (arachidonate 5-lipoxygenase): biochemical pActivity 5.13
- CYP1A2 (cytochrome P450 family 1 subfamily A member 2): biochemical pActivity 5.14
- CYP2A6 (cytochrome P450 family 2 subfamily A member 6): biochemical pActivity 4.08
- CYP2B6 (cytochrome P450 family 2 subfamily B member 6): biochemical pActivity 5.24
- CYP2C19 (cytochrome P450 family 2 subfamily C member 19): biochemical pActivity 4.73
- CYP2C8 (cytochrome P450 family 2 subfamily C member 8): biochemical pActivity 5.54
- CYP2C9 (cytochrome P450 family 2 subfamily C member 9): biochemical pActivity 5.01
- CYP2D6 (cytochrome P450 family 2 subfamily D member 6 (gene/pseudogene)): biochemical pActivity 4.06
- CYP2E1 (cytochrome P450 family 2 subfamily E member 1): biochemical pActivity 4.06
- CYP3A4 (cytochrome P450 family 3 subfamily A member 4): biochemical pActivity 4.64
- HTR1A (5-hydroxytryptamine receptor 1A): cellular pActivity 4.74
- LTA4H (leukotriene A4 hydrolase): biochemical pActivity 4.76
- TRPA1 (transient receptor potential cation channel subfamily A member 1): cellular pActivity 4.79
- TRPV1 (transient receptor potential cation channel subfamily V member 1): cellular pActivity 6.52
